# HP_RENAL_INSUFFICIENCY

Organism: Homo sapiens
Source: MSigDB 2026.2.Hs, Human Phenotype Ontology

Renal insufficiency. A reduction in the level of performance of the kidneys in areas of function comprising the concentration of urine, removal of wastes, the maintenance of electrolyte balance, homeostasis of blood pressure, and calcium metabolism. [https://orcid.org/0000-0002-0736-9199]

Members (449):
SCLT1, LCAT, NOD2, KLRC4, AVIL, BRCA1, TMEM126B, GRHPR, FAAP100, SDCCAG8, HMBS, IFT122, FXYD2, FANCG, UMOD, MST1, OBSCN, RAD51, B2M, CD81, PYGM, TMEM270, COQ8B, KCNE5, MAGI2,
COL4A4, CC2D2A, GLA, WDR35, MLXIPL, COL4A6, MT-TT, BBS4, CEP19, BRIP1, PGAM2, INF2, PIGA, SLC7A7, IFT172, ALMS1, BBS10, CTLA4, MMUT, STX1A, HPS1, CHRM3, HELLPAR, STAT4, SLC41A1,
GANAB, DZIP1L, MAD2L2, ERCC8, TBX1, CEP120, NOTCH2, STOX1, PUS3, RAD51C, FANCE, HPSE2, CACNA1S, NLRP3, TRPC6, ANKS6, TP53RK, TMEM127, MYO1E, OCRL, POLRMT, SLC4A2, EXOC3L2, SEMA4D, DGKE,
LAMA5, LDHA, LZTFL1, C4A, TBX18, BRCA2, RFC2, CRB2, APOA4, VANGL1, SPP1, FBXO22, RFWD3, GLIS2, RAD21, PEX7, DCDC2, BSND, PPFIA3, MYD88, CFHR3, GCM2, CLDN19, HPRT1, HSD11B2,
CTNS, FANCB, LHX1, SCARB2, ALG9, CD2AP, FLT1, EHMT1, MME, THBD, LRIG2, MT-CO1, BBS12, INPP5E, TRIM32, PHYH, EBF3, INVS, DHDDS, MEFV, SLC3A1, WDR19, BBS9, SCNN1G, DAP3,
ALDH4A1, CLCNKB, SLC34A1, RMND1, ADIPOQ, PRPS1, SMARCAL1, BRD4, CUBN, TMEM237, SH2B1, GTF2I, BNC2, CHRNA3, FKBP6, XIAP, SLC37A4, HLA-DPA1, PLD4, RNU7-1, SALL1, PKD1, FAS, BAZ1B, RPGRIP1L,
SCNN1A, WT1, MYOCD, TSC2, DNAJB11, FASLG, MOCOS, GTF2IRD1, EIF2AK3, GATA3, COL4A3, TCF4, SEL1L, NFS1, PKD2, NUP205, AQP2, KMT2D, BTNL2, CFHR1, HLA-B, TMEM138, CCR6, NUP37, BBIP1,
SRCAP, CLDN16, OSGEP, RET, NPHS1, SIX5, APOA1, TMEM260, TMEM231, ALG5, ZNF423, NSD1, IFT54, CEP83, CILK1, EIF4H, COL7A1, IFT80, PLCE1, EYA1, KYNU, SLC26A1, MYCN, PTPRO, DACT1,
CASP10, DNMT3A, ZMPSTE24, CDC73, LAMB2, LAGE3, HLA-DPB1, IQCB1, IL36RN, SLC5A1, FAH, F5, RYR1, ARHGAP24, PRDX1, ATP2A2, SMC1A, HNRNPK, PKHD1, ITGA3, TSC1, SCNN1B, IFT74, FANCC, SLC30A9,
PTPN22, AP2S1, PBX1, DYNC2I1, FANCM, NCF1, MYH9, CEP164, OCLN, GAPVD1, SDHB, TMEM216, SIX1, KIF1B, OFD1, MED12, ACBD6, NEK8, IKZF1, CCN2, BBS2, SAA1, METTL27, FH, SHPK,
MMP1, AP1S3, ELN, VHL, LPIN1, NPHP4, SGPL1, UBAC2, APC2, KARS1, MT-TL1, ZNFX1, HNF1B, DAAM2, GSN, NUP133, BBS1, IRF5, COL4A5, ERAP1, MKS1, KIAA0586, AMN, GCDH, ZNF699,
CFH, MUC1, AHI1, MMACHC, NPHS2, OAS2, SARS2, AMOTL1, CLDN10, NUP107, PAX6, IL12A-AS1, ERCC4, ANKFY1, SEC61A1, TCN2, CSPP1, SAT1, MEN1, NUP93, SLC25A11, NTRK1, CORIN, WDPCP, BBS5,
NOS1AP, SDHC, VPS37D, PRTN3, PSKH1, SLC22A12, IRAK1, FANCF, BBS7, TTC21B, GTF2IRD2, APOE, DYNC2LI1, LIMK1, AMMECR1, DSTYK, KDM6A, FAN1, APOL1, MAFB, CEP290, COG1, CLCN5, CLCNKA, PGK1,
PKDCC, ANTXR1, MDH2, TLR4, APRT, FN1, IFT56, TTC8, LMX1B, NIPBL, KIAA0753, BICC1, AVPR2, IFNGR1, HLA-DRB1, ASL, CCR1, DNASE1L3, MT-ATP8, KANK2, CD151, JAK2, IFNG, FUZ, TMEM67,
PPOX, NUP160, ACSL4, ELP1, COQ6, IL23R, IFT27, P4HA2, FANCD2, AGXT, EMP2, YRDC, TBC1D8B, DLST, TPRKB, MAU2, ROBO1, MAPKBP1, DYNC2H1, SCAPER, PALB2, ARHGDIA, SLC2A9, REN, PAX2,
CPT2, ACP5, STAT2, ACTN4, STS, IFT43, ALG1, KCTD1, IFT140, FANCL, GATM, CHD4, CFHR5, HOXA13, ERCC6, GPR35, PRKCD, NPHP1, IL10, ALDOB, SDHA, FANCI, NPHP3, CFAP418, ZNF592,
ALDOA, HRAS, CLPB, NF1, CLIP2, ANLN, CAV1, MAX, DYNC2I2, PNPLA6, CFI, C3, LYZ, MT-CO3, UBE2T, COL4A1, SOX18, HDAC8, CD46, WDR73, XRCC2, MDM2, NUP85, CCNQ, EHHADH,
CCND1, CFB, FANCA, SDHD, NDUFAF6, MKKS, SLX4, BUD23, DNAJC30, SDHAF2, PAN2, EPAS1, SLC7A9, SPRY2, HBB, JAG1, TBL2, RRM2B, SMC3, IL12A, XPNPEP3, CALR, ARL6, FAM20A

Exact source: HP:0000083
